Set: GOBP_ENDOLYSOSOMAL_TOLL_LIKE_RECEPTOR_SIGNALING_PATHWAY
Species: Homo sapiens
Database: MSigDB 2026.2.Hs, GO biological process
Description: endolysosomal toll-like receptor signaling pathway
Exact source: GO:0140894

Members (53):
- ADCY7 (adenylate cyclase 7)
- DDX3X (DEAD-box helicase 3 X-linked)
- EGFR (epidermal growth factor receptor)
- EPG5 (ectopic P-granules 5 autophagy tethering factor)
- F2RL1 (F2R like trypsin receptor 1)
- FCRL3 (Fc receptor like 3)
- GRAMD4 (GRAM domain containing 4)
- HAVCR2 (hepatitis A virus cellular receptor 2)
- HMGB1 (high mobility group box 1)
- IKBKB (inhibitor of nuclear factor kappa B kinase subunit beta)
- IRAK1 (interleukin 1 receptor associated kinase 1)
- IRAK4 (interleukin 1 receptor associated kinase 4)
- IRF1 (interferon regulatory factor 1)
- IRF2 (interferon regulatory factor 2)
- IRF5 (interferon regulatory factor 5)
- LILRA4 (leukocyte immunoglobulin like receptor A4)
- LYN (LYN proto-oncogene, Src family tyrosine kinase)
- MAP3K7 (mitogen-activated protein kinase kinase kinase 7)
- MSR1 (macrophage scavenger receptor 1)
- MYD88 (MYD88 innate immune signal transduction adaptor)
- NR1H4 (nuclear receptor subfamily 1 group H member 4)
- OAS1 (2'-5'-oligoadenylate synthetase 1)
- PIK3AP1 (phosphoinositide-3-kinase adaptor protein 1)
- PLD3 (phospholipase D family member 3)
- PPT1 (palmitoyl-protein thioesterase 1)
- PTPN22 (protein tyrosine phosphatase non-receptor type 22)
- PTPRS (protein tyrosine phosphatase receptor type S)
- RAB7B (RAB7B, member RAS oncogene family)
- RFTN1 (raftlin, lipid raft linker 1)
- RNF170 (ring finger protein 170)
- RSAD2 (radical S-adenosyl methionine domain containing 2)
- RTN4 (reticulon 4)
- SCIMP (SLP adaptor and CSK interacting membrane protein)
- SLC15A4 (solute carrier family 15 member 4)
- SRC (SRC proto-oncogene, non-receptor tyrosine kinase)
- SYK (spleen associated tyrosine kinase)
- TASL (TLR adaptor interacting with endolysosomal SLC15A4)
- TICAM1 (TIR domain containing adaptor molecule 1)
- TIRAP (TIR domain containing adaptor protein)
- TLR3 (toll like receptor 3)
- TLR7 (toll like receptor 7)
- TLR8 (toll like receptor 8)
- TLR9 (toll like receptor 9)
- TNF (tumor necrosis factor)
- TNFAIP3 (TNF alpha induced protein 3)
- TNIP2 (TNFAIP3 interacting protein 2)
- TRAF6 (TNF receptor associated factor 6)
- TREML4 (triggering receptor expressed on myeloid cells like 4)
- TRIM3 (tripartite motif containing 3)
- UBQLN1 (ubiquilin 1)
- UNC93B1 (unc-93B1 regulator of TLR signaling)
- WDFY1 (WD repeat and FYVE domain containing 1)
- ZDHHC3 (zDHHC palmitoyltransferase 3)
